proximal renal tubular acidosis-ocular anomaly syndrome
Rattus norvegicus, Alliance of Genome Resources disease annotations

A renal tubular acidosis characterized by a decreased renal HCO3- threshold that has material basis in homozygous mutation in the SLC4A4 gene on chromosome 4q13.

Identifier: DOID:0061195
Synonyms: autosomal recessive proximal renal tubular acidosis with ocular abnormalities and impaired intellectual development; proximal renal tubular acidosis with ocular abnormalities and impaired intellectual development; proximal renal tubular acidosis with ocular abnormalities and mental retardation; proximal RTA, autosomal recessive; PRTAO; SLC4A4-related condition
Parent terms: is a autosomal recessive disease; is a proximal renal tubular acidosis; is a intellectual disability; is a glaucoma
Evidence codes: IEA electronic annotation

Associated genes (1):
- Slc4a4 (solute carrier family 4 member 4): implicated via orthology, IEA based on SLC4A4 (Hsa)
